Organism: Homo sapiens
Source: miEAA, NPInter mature

microRNAs (56):
hsa-miR-1275, hsa-miR-514a-3p, hsa-miR-497-3p, hsa-miR-125a-3p, hsa-miR-646, hsa-miR-6838-5p, hsa-miR-503-5p, hsa-miR-138-2-3p, hsa-miR-449a, hsa-miR-3163, hsa-miR-449b-3p, hsa-miR-324-3p, hsa-miR-338-3p, hsa-miR-378a-3p, hsa-miR-2110, hsa-miR-34c-3p, hsa-miR-424-3p, hsa-miR-335-3p, hsa-miR-514b-3p, hsa-miR-410-3p, hsa-miR-2909, hsa-miR-615-3p, hsa-miR-15b-3p, hsa-miR-562, hsa-miR-7-2-3p,
hsa-miR-34a-3p, hsa-miR-31-5p, hsa-miR-1179, hsa-miR-34b-3p, hsa-miR-15a-3p, hsa-miR-143-3p, hsa-miR-3148, hsa-miR-455-3p, hsa-miR-32-3p, hsa-miR-483-3p, hsa-miR-4308, hsa-miR-449c-3p, hsa-miR-107, hsa-miR-4310, hsa-miR-195-3p, hsa-miR-4271, hsa-miR-572, hsa-miR-3125, hsa-miR-574-3p, hsa-miR-4278, hsa-miR-4273, hsa-miR-1827, hsa-miR-1292-5p, hsa-miR-577, hsa-miR-340-5p,
hsa-miR-548c-3p, hsa-miR-340-3p, hsa-miR-16-1-3p, hsa-miR-103a-2-5p, hsa-miR-625-3p, hsa-miR-421

microRNA set: VPS4A
